microRNA: mmu-miR-465d-5p
Species: Mus musculus
Database: DIANA-TarBase v9

Targets supported by HITS-CLIP (1):
Supt6
